Gene list: Infralimbic area, layer 2/3
Species: Mus musculus (genes given as human orthologs)
Database: Harmonizome dataset Allen Brain Atlas Adult Mouse Brain Tissue Gene Expression Profiles
Set type: tissue
Association: gene-tissue associations by differential expression of gene across tissues
Measurement: gene expression by in situ hybridization

High expression (887):
BAK1, CLEC4A, VAMP5, GDF5, R3HDML, SLCO1A2, OR10A2, PROM1, SHMT2, HTR7, PUM1, TMPRSS15, LOC100505767, CDKN2A, ASB12, PEMT, C4orf17, CXADR, VGLL2, AIPL1, FBXO4, KIAA0040, COX7A1, ADAMTS13, LYZL1,
ZFP2, WDR27, ENTPD8, TDRD6, ETFBKMT, FIGLA, SLC7A7, NHLRC3, SIRPB1, RAPSN, KRT1, ASB10, CST6, CCNYL1, FER1L5, DEDD, NUBPL, RORC, AMBP, NEUROG2, POLR1H, HIVEP1, MCTP1, SYNGR1, GPRC6A,
NEIL2, RPL7L1, NEDD1, TRIM6, TCEANC, FMO2, FAM162B, DUSP23, OR6B1, GK, GOLGA4, KCNG2, GPAT3, ZDHHC1, NUP210L, C18ORF21, ANKRD17, C16orf78, LYZL4, PRSS45P, MOV10L1, C1orf162, AMPD1, GEMIN6, GATA1,
HIGD1C, SLC43A3, PTER, TFR2, ZBED5, OMP, IL11RA, POT1, MAGOHB, OR51D1, KRTAP15-1, SLC1A7, ZNF524, SMPX, MYOT, DNMT3L, CACNA1S, FZD10, TMEM40, GUCY1B1, PM20D2, CXCL12, IPO5, MAP4K1, FBXL7,
DDR2, GADL1, ARL14, SYP, CCDC175, C1QTNF6, SH2D6, JADE2, LY9, E4F1, NUDT15, TBC1D14, ELP4, CPSF4L, USP37, TPRG1, SLC13A2, HOXB4, CCDC185, PNPLA5, NCCRP1, TREM1, WWOX, RAB44, PEDS1,
FTH1, ZNF786, FBXO47, CRABP1, UGT2B17, CDK13, TMEM63C, SLC11A1, CRY1, NEUROG3, IRAK1BP1, TMEM126A, PHF24, PDSS2, KCNK4, DNAJC5G, KCNH6, ADCK1, BBS1, TECRL, NLGN1, C8G, SMNDC1, ALDOB, GPRC5A,
ACOT1, RAB8B, MATCAP1, TAS2R31, TRMT10C, NCKAP1, SEC61B, MMP21, SERPINA12, CORT, GBP3, CDH10, TMEM54, IL36A, CR2, RHOH, CHMP6, EDN2, GJB4, ADAM20, PIN1, CASP16P, ANKEF1, ZBTB26, ABHD12,
NXPE4, SLC35F1, KIF4A, CD84, NDST3, THRA, LIPH, SLC66A1, GADD45G, TNNC1, GDPD4, B3GNT3, SCP2D1, SLC9B1, EXD2, UGT2A1, CSN3, IGBP1, FAR1, TRPM1, CHRNG, TBC1D12, CCN3, SMAD9, MYO3A,
WDR70, TBX22, SLC12A1, TPPP2, KLHL32, PCSK5, VWDE, PRDM1, PLPP5, TOX, SOX6, DUOX1, HERC4, HELT, OR52L1, HNF1A, COX15, OR52B2, PLPP7, TEKT3, PBK, TUT4, SRD5A2, LIPT1, JPT1,
TAS1R2, MAMSTR, OR56A4, RNF7, TBK1, NINJ2, RBM22, UBE2K, OR7C1, IKZF4, MTMR6, RTN3, ATL1, SCAMP5, SELENOV, CENPO, VAC14, ATP6V0C, L3HYPDH, PPP1R35, KNTC1, AKAP14, MTR, FXYD4, TMEM240,
SCRT2, ADAM33, SH3BGRL3, OAS2, CRK, DSG1, SLC12A4, PTPN1, COG3, LANCL2, TRMT1L, PPARA, KRT36, ELP5, IMP4, CLEC7A, DPYS, ACBD7, RASL12, SUSD5, SRSF9, APOF, GLT8D2, KIF20A, ZNF394,
TEX9, STRN4, CMTM2, STMN1, NBEA, ARSI, INTS15, IGSF21, GDF2, GABPA, AQP8, TUBGCP2, PRSS12, DPP4, EXT2, YY1, SPATA25, SLC25A41, BACH2, PKN1, SYT17, PPP1R3B, SYN2, DNAJC19, FGFBP1,
CDK2, KBTBD12, TRMT1, SNAPC5, SMC4, SAMD12, NBEAL2, SUN3, TFPI2, CEP170, CALCRL, HSH2D, DCST1, ERI1, MED13L, KAT2A, MARCHF1, SMOC2, NAA25, SCN3A, ATP6V0D1, SLC5A8, SNX10, TNFSF4, MRNIP,
PPP2R2C, SCGB1A1, GHRL, TRIP13, UXT, MAP3K10, MGA, CYP21A2, LRP4, A3GALT2, HEPHL1, RHOF, ZBTB39, PTPN21, CTTNBP2NL, NR1H4, GNAI1, EMC2, IRAK4, OSBPL11, CSMD1, OR2T6, GPR160, BMP2K, TAS2R10,
CHAC2, CREG2, ZNF839, PCDHA2, SCHIP1, TEX55, CNGA1, ZMYND15, PPP3R2, DMXL2, RANBP17, ARPC3, TOMM40, UBN1, OR4K2, SAG, ADRA1A, GABRR1, OR56A3, CHAC1, KCNB2, INAVA, PHF13, GUF1, PRDM6,
RAC2, GK5, CYB5A, VPS4B, FSCN2, BMP3, AP1M2, CFAP20DC, CDH16, COPZ1, CBL, IL36B, WDR47, THRB, OR4K1, YDJC, HP, BCORL1, SHISA5, PNPLA1, FBXL14, FZD6, CCDC27, HSPG2, IQCK,
IL5, KLHDC3, TBC1D32, RER1, OR1L6, IRF7, C8orf58, C9orf40, CFAP90, MEFV, HFM1, ARHGAP42, LDHA, FOSB, DYTN, GSX2, GXYLT1, RASAL1, SCGB3A1, LGSN, SYF2, CCL1, GPR141, FXYD5, DDX6,
CDH13, INTS10, TNF, MEIOC, CIB4, ABCB11, EHF, HIVEP3, CES5A, BRK1, SPAG5, FAT4, SEPHS1, LRCH4, ETS2, S100A4, NR0B2, CERCAM, RNASE1, SFRP4, NAT8B, GRB2, GINS1, FCN1, TLX2,
PPP1R12A, NSD3, SLC25A38, SMCO2, DOC2A, TMEM202, HNRNPAB, LDLRAD3, NPC1L1, KANK1, LYPLAL1, SLC39A10, PDLIM1, IDS, OIP5, PSMC2, AP3M2, CASP4, CCT6B, HUS1B, LRRC30, TMEM107, SYDE2, DOCK8, GAREM1,
GSTM1, CEACAM20, PIERCE1, LIN54, FUBP3, CAMK1, MYSM1, LRRC19, SIX6, CHN1, PDE8A, SPMIP3, BEST1, TDRD5, ABI1, PLA2G1B, CYP2C9, PPM1H, SGTB, BCL2A1, PXK, AHDC1, FAM117B, IFT54, TBC1D24,
CHRNA2, MAP2K2, UMODL1, TICAM1, SLC6A14, ENDOG, PRPS1L1, ZFYVE21, CFAP58, TARBP2, PRPSAP1, DUSP2, TP53I13, TBX2, DECR2, QRFPR, TAF12, STX7, ABR, RGS18, DYNLL1, ARHGEF28, MBIP, PRR15L, BARD1,
EXOC3L4, WDR17, CD48, UBE2E1, MATN2, PCNX2, SIX5, CLEC1A, NDUFAF8, UBE2B, CHSY3, RAD50, GPR65, SLC3A2, DUSP6, TMEM74, ATR, CYB561D1, EVC, ABI2, NHLRC2, RNF183, ERICH1, CPA4, HSPBAP1,
DHX9, GBP2, GK2, ZNF43, TNIK, VIPR1, TFAP2E, STXBP5, ACYP1, BTG2, HCFC2, KIF21B, IGSF8, CDKN3, KRT82, DIO3, KIFBP, CCL5, SNW1, RBM45, NAPEPLD, IGSF1, KNL1, FAM91A1, SEC14L3,
ALAS2, LAMC1, MORN4, HSPBP1, POLR2K, NDUFC2, NLGN2, CALHM5, BRD10, ZNF14, SCRN3, WDR25, MCL1, OTX1, KCNH3, PKP4, ARHGAP32, OR4K5, GOLM2, TMEM114, C4orf36, POLDIP3, OR6K2, BPIFA2, FAM47A,
LARGE2, PHKA2, KRT71, RTF1, ACOT4, RB1CC1, CATSPERD, FRMD6, LCN8, LLPH, CD40LG, FOXI1, GNG4, CD2BP2, KANK3, MMP7, EVI5, SNCA, GATC, SLC30A10, CCER1, CERS3, DDX3X, TERB2, NOL4,
SPRED1, ANGPTL4, RIMS4, NDUFS6, MADD, UBQLN3, P3H2, LTK, ZMYM2, C2orf81, BST1, TOM1L1, AURKC, SLC38A11, ATP5MK, HPSE2, PCDHA10, NEUROD4, CPSF1, C5orf46, OGA, TNFAIP2, S100A6, RAPGEF5, TOMM40L,
SYNGAP1, GBX1, MAB21L3, BRDT, VPS26B, SAPCD2, SETDB1, VPS29, ADRB1, RAP2A, CDIPT, TMEM175, FCHO1, PCDHGA11, ANKRD1, SLC51B, HOXD4, SLC39A2, STXBP5L, SLC60A1, SLC35F5, MTFP1, EGR2, LBR, CD177,
ZNF496, KCNMB4, PPME1, CCDC122, UTP4, CCDC157, BCDIN3D, ZNF729, LEP, UBR3, ZNF420, CSNK1G1, PGAM5, LAS1L, CSNK1A1, CLDN7, RIPOR1, ZNHIT2, DNM1, C9orf152, SLMAP, LMOD3, SPAG8, SLC22A2, PNMA5,
HILPDA, LRIT1, BTAF1, FGF21, MAN2B2, YBX3, FGF4, ADAM10, UBE2D3, TYROBP, ANKRD39, LINGO1, ZNF804B, PPP3CB, CRKL, TRIM21, DUSP14, ALPK3, ARHGAP1, ZNF365, NHP2, GLMN, ZBTB34, IL1A, TECPR2,
PGLYRP3, C6orf163, PSMA8, STRA13, OTUB2, LDHC, CEP89, SLC25A21, DDIT3, SLC44A5, PRDM4, C11orf96, SERAC1, TRPV2, ZC4H2, C20orf173, CS, FTMT, POLR1D, CIMIP4, SF3B1, ATM, ITSN2, TMC2, ALPK2,
GNL2, PTPRK, HLA-A, TRIO, AGL, LRRD1, PLEKHA3, EFNA4, TOR2A, UBQLN4, FCER1G, DENND1A, NSG2, RGS12, NFXL1, ITGAD, NEK8, FBXW7, ITGB6, VPS36, TUBAL3, HOXA6, TRAPPC3L, SLC49A4, SERTAD1,
PTPRT, PPWD1, WDR38, INHBC, FPR2, SLX9, MRPL16, ZNF616, METTL24, SEMA4B, SLC26A5, CSGALNACT1, RPRD1A, UNC93A, CAP2, DKK3, NCOR1, HLTF, TMEM87A, DUT, SAFB, TERB1, SPACA1, CTDSP2, FBLN2,
BRPF3, NCKAP1L, CNNM1, GNG12, CDKL3, HPSE, UPF3B, OR13J1, WDR45, GALNT7, WNT2, IDO2, AZIN1, AGBL3, GZMA, TSHR, TTPAL, LRMDA, MGME1, LMX1B, OSR2, ARMC8, VPS33A, TRAF4, PIGW,
CHL1, SLC22A16, SFT2D1, HECTD4, ST6GAL2, PAMR1, FABP1, KISS1, NIPAL3, BSN, MAS1, PITPNM2, CTDP1, MMD, NEB, PLA2G12A, DNAJB9, SYT5, CIPC, LDLRAD4, GRP, HECW2, NPHS1, TEDC1, DPYD,
PEA15, LIG4, MIXL1, EGR1, RPE, KMT2E, CYCS, TRAPPC6A, CLEC10A, ELAPOR2, POF1B, BANK1, BLVRB, COL12A1, GDA, TMEM64, DKK4, EPCAM, GPR183, RAB33A, PIANP, DTNA, ZDHHC11, GPR3, SEC61A2,
SMPD1, S100A8, PRPF38A, NT5E, CHIT1, TUB, NUP188, ACO1, CFP, CLDN9, ARF1, CCNY

Low expression (697):
GPAM, GFRA4, CFAP276, PFAS, ZNHIT6, MDK, TRIM29, SMO, DNAAF19, EFCAB9, DRAM2, GBP7, UBE2I, CATSPER1, WRN, CELSR1, ADPGK, DCPH1, ADGRG3, KIF13B, UBE2D2, STAT1, TTC34, RWDD4, HECA,
CCDC63, RGS1, KRT27, KIZ, MCAT, CITED1, COX6B2, GRHPR, CCDC169-SOHLH2, NXN, CTSK, MCC, ATP13A4, ZFP92, AFP, GBP4, EPHX3, MTUS1, KICS2, POU2AF1, GCNT3, SPINK5, SDR9C7, DHRS3, GGT1,
CYSLTR1, P2RX7, SMIM1, CFAP57, POMC, AP5Z1, TIMM17B, ELOVL5, ADAP2, VSIG8, SLC2A5, SPZ1, CDKN2D, DMC1, MACROD1, CAD, XPO4, TSSK3, SLC7A13, SLC25A45, GPSM3, SDSL, RSPO4, IL20RA, FSHB,
PROX2, PRR32, GCA, MSN, IL6ST, THUMPD2, LY75, GCKR, PPM1J, RABEP2, FBXO2, EPPIN-WFDC6, KANK2, IL33, SPAG6, NR1I3, GABPB2, WASHC4, SLC4A2, TAT, MARCHF2, UBE2R2, CROT, RHBDF2, SLC39A8,
EXOSC3, LPP, BAZ2B, FHDC1, IFNG, CPB1, NKRF, ALS2CL, TMEM154, GRK1, LIPE, TMEM267, GPLD1, SLC43A1, LAMB2, SPIDR, LRRC32, JPT2, IMPG1, CCDC54, MAP3K6, GRAP, TSLIG1, PRSS41, G0S2,
YIPF6, ABHD3, KAT2B, BTD, SLC35G1, PGD, KAZALD1, FZD9, C8B, SUN5, AGMAT, USH1C, BCL2L14, ICAM4, PSKH1, HES7, BLOC1S5, PCOLCE2, MBNL3, TIE1, GPR18, COX11, PGBDF, SOFU1, TMEM120B,
CARD19, TMC7, LIF, NYX, CRIP3, CD209, SLC34A2, RBPMS2, ELOVL1, POU2F1, COMMD8, ALKBH2, ZCWPW2, ECI2, DPF2, TCIM, PRICKLE3, HES6, NKAPL, DPY19L2, PDK3, SCX, C2CD2, CSRP3, SLC25A20,
ADCY10, ORC3, PRSS58, ALDH1A1, EI24, AS3MT, CIDEC, SLC29A1, CYP2R1, DDX60, SMG9, PRSS42P, AMPD2, IKZF2, FNTB, ANKS6, ELOVL2, TNNI1, FZD5, LIMK1, LAMA1, PNPLA7, TSFM, NHLH2, CRTAP,
AP4B1, CACHD1, CCR7, STARD10, CIAO1, HTRA2, OR1S1, C11orf65, NKIRAS2, GUCA1B, MAB21L1, ST6GALNAC1, SPATC1, S100A9, COL1A1, NUAK2, ARHGAP9, HMG20B, HELB, ANKRD33, AQP5, CA5B, EPHA1, DNAJC3, GABRA6,
ATG2A, PCIF1, EDAR, LIAS, PRR15, MEGF11, CALML5, H1-6, THG1L, LOC100652824, ITPR2, TIMP4, CTSC, USP54, PRSS36, RCAN3, TRIM28, SEC16B, OR4M1, ADGRE5, GREB1, SVOPL, MTF1, LTBP3, PPFIBP2,
GPX1, PTAFR, OFD1, HTR4, RBMS3, CCR4, TAX1BP3, AGTR2, FGF1, SLAMF6, LOX, ADIPOR2, GOSR1, BMS1, LDOC1, KCNJ10, FBN2, FBXO5, PHPT1, NFKBIB, BET1L, DQX1, ALX1, F13A1, ADAMTSL5,
EIF1B, BMP15, NEXN, WDR73, ERI2, CCDC70, SLC16A14, PLA2G4B, TAB1, BDKRB2, WDR72, EARS2, CYTL1, C5AR1, OTX2, PHOX2B, CD151, IGF2BP3, UBE2F, PYCR3, SUCNR1, ASPH, OR52J3, PTPRCAP, TMEM208,
ACSBG1, FAM234A, DIP2C, RHOD, ESRP2, HOXA9, HK2, ST8SIA6, SPRY1, AIFM2, ROBO4, EIF2B3, TAF13, GUCY2F, NDUFV3, GTF2A1L, BLMH, GSTA3, OR51T1, OXNAD1, MRPS35, CFAP221, NUP37, PLEKHA8, DNAH9,
HNF1B, ABCA1, REEP4, RAB43, GMIP, TASL, CSGALNACT2, LAD1, ARMH4, FCGBP, GPHN, KIF26B, LAX1, GFI1B, SGO1, ADPRHL1, PPOX, FKBP7, HORMAD2, ARTN, DDIAS, KRT18, OLIG3, SPAG4, CARD9,
FAM89B, CUBN, VAT1, BATF3, PCDHB16, ARMC7, SFXN4, BRAT1, METTL15, C1orf198, SLC27A2, ALOX5AP, FOXF1, LHFPL1, SHCBP1L, CCL28, FBXL9P, CDC42EP1, ZNF358, HPN, DTX3L, PRPF4, NXPE2, ELMOD3, ZUP1,
HCN2, ZNF217, STARD9, N4BP2, ZFX, IL17D, TMT1B, SOX21, FNTA, ENPP6, ISOC1, RAB3IL1, STAP2, ZCCHC4, TNNI2, HESX1, FAM89A, NFKBIE, PTGIR, MUC5B, CLCA1, FGD3, DPY19L4, AGA, KIF9,
SLC19A1, CRISP2, TRAF3IP2, TMEM125, MLXIPL, TMCC2, ASPG, ZNF777, GRIN2D, JADE1, ENTPD3, NHS, CEP164, EPHB4, C19orf81, PLK1, MCTS1, UNC119B, ATP7B, ETS1, TSPAN9, IL12RB1, CALML4, NXT2, SLC35G2,
PALM2AKAP2, TRIM16, DENND1B, OR51I1, PROSER1, ABCC10, FADD, CLN6, IGFALS, MEX3A, PGM3, MAD2L2, CRYBB1, PDC, BKGD, ITGAE, RAF1, ZNF35, COPRS, PLSCR5, TNRC6A, KRT13, SNX31, ITK, AEN,
TEKT1, PATL2, CDIN1, TTLL3, TAL2, DCDC1, PRODH2, C2CD3, PRDX4, FAM111A, OPLAH, DEGS1, UBXN10, EML3, GGH, GNB1L, FITM2, RHCG, MRM1, AASDH, RNASEH2C, CD40, TRIM7, NKAIN1, RHOG,
CALU, GUCA2A, WNT1, ANKIB1, HCRTR1, GPR63, GDF9, TFB1M, CHRM5, TKTL2, YARS1, CFAP119, PFN3, CCDC137, PRLR, STIL, ZNF780A, LRSAM1, QPRT, PCTP, RHOJ, CSTB, AIF1L, STEAP1, ERAL1,
CCDC127, NDUFV2, C1orf35, ITPKB, CCR3, CCDC8, FAM20A, IKBKB, CHRM2, ADAMTS4, PASK, APEH, NAT8, PNMA3, CCR9, POLM, ZNF521, CISD3, FAM3B, CBFB, AP5S1, SPATA4, NOL7, TTC12, SMIM19,
DNLZ, EIF4G2, MST1R, SEMA3B, PMEL, GSTO1, SLC6A9, ZNF8, KCNA10, HOATZ, PRSS33, BTLA, IRAG1, MCM5, CCDC78, GLDN, IL13RA2, ECM2, TIPARP, CCT8, YWHAZ, TTC21A, NUP43, PTPN22, G3BP1,
SEPHS2, GSS, YIF1B, PDE3A, TM2D1, TXNRD3, FN1, SNCG, FBN1, POPDC2, TTLL12, RHOC, PARD6A, TC2N, SCO1, MSH4, ELF4, PRRX1, CRLF1, ADAM11, PEX14, EIF2S3, ZNF519, FASTKD4, SAMD4A,
CDC25A, PRELID3B, DBX1, LCP1, CDH22, EDN3, RNF213, DNAH11, TSHZ1, TRIM59, KCTD5, RABL2A, PNPLA2, ACADS, SLC16A6, ZC3H12C, PHLDA1, LRRC69, DRAM1, ATP1B2, ADGRF3, TMEM11, LOXL2, NUDT12, HIF3A,
LAMTOR2, LGR4, CELA2A, FSD2, FRRS1, ITGB4, PRKD2, TMEM190, LRPPRC, CDCA5, LCAT, ANTXR1, C2orf68, PARP4, LGALS4, CYSRT1, PIGM, NFATC4, BMP6, DENND2C, SLC38A12, MYCT1, CYREN, STAT5A, ANXA10,
NT5C2, OR13D1, SNED1, POSTN, GSTO2, CCDC68, DCUN1D1, CCR2, PTTG1IP, CNTD1, CRB2, FOXO4, GPR149, SCN9A, MBLAC2, OR5I1, TPD52L3, OTUD7B, MANSC4, EMC7, CDYL, SLC4A4, IQUB, DLX3, COL5A3,
FBXW8, CENPQ, SHISAL2B, LIPT2, TMEM177, BTC, DHCR7, NAT1, LIM2, NSMAF, USH2A, SLC7A10, MARCHF8, CFAP45, ACER2, ETFRF1, ARHGAP30, RTP4, DUOXA1, LIAT1, H2AZ2, CWF19L2, PXN, IL6R, ECE1,
ZC3H12D, TRAF7, MRPL39, WWTR1, GTF2H4, TCF19, OLIG2, LSM6, SNRNP25, LRRC34, OR51E1, RIMKLA, STMN3, OR52D1, TRMT10B, NPEPL1, FOLR1, TMEM132C, ANGPTL7, EIF4EBP2, EFEMP2, PPARG
